Disease: neurodevelopmental disorder with poor growth, large ears, and dysmorphic facies
Species: Homo sapiens
Database: GenCC gene-disease validity submissions
Identifier: MONDO:0859350

Genes (1):
- ZNF668 (zinc finger protein 668): limited (autosomal recessive, Ambry Genetics); limited (unknown, Labcorp Genetics (formerly Invitae)) PMID:26633546 PMID:34313816; moderate (autosomal recessive, PanelApp Australia) PMID:26633546 PMID:34313816
